# familial meningioma

Organism: Homo sapiens
Source: Rat Genome Database disease ontology annotations
Evidence codes: EXP inferred from experiment; IAGP association of genotype and phenotype

Genes annotated directly (16):
- CDKN2A (cyclin dependent kinase inhibitor 2A): IAGP from ClinVar PMID:10874641
- CSMD3 (CUB and Sushi multiple domains 3): IAGP from ClinVar PMID:25741868
- EXTL3 (exostosin like glycosyltransferase 3): IAGP from ClinVar PMID:25741868
- FAT3 (FAT atypical cadherin 3): IAGP from ClinVar PMID:25741868
- FNDC3B (fibronectin type III domain containing 3B): IAGP from ClinVar PMID:25741868
- LZTR1 (leucine zipper like post translational regulator 1): IAGP from ClinVar PMID:25741868
- MN1 (MN1 proto-oncogene, transcriptional regulator): EXP from CTD; IAGP from OMIM; IAGP from ClinVar PMID:25741868
- NF2 (NF2, moesin-ezrin-radixin like (MERLIN) tumor suppressor): EXP from CTD; IAGP from OMIM; IAGP from ClinVar PMID:11756419; 4 more
- PDGFB (platelet derived growth factor subunit B): EXP from CTD; IAGP from OMIM; IAGP from ClinVar PMID:25741868
- PTEN (phosphatase and tensin homolog): EXP from CTD; IAGP from ClinVar; IAGP from OMIM; 12 more
- RAB44 (RAB44, member RAS oncogene family): IAGP from ClinVar PMID:25741868
- RARA (retinoic acid receptor alpha): IAGP from ClinVar PMID:25741868
- RECQL4 (RecQ like helicase 4): IAGP from ClinVar PMID:25741868
- SMARCE1 (SWI/SNF related BAF chromatin remodeling complex subunit E1): EXP from CTD PMID:23377182; IAGP from ClinVar; IAGP from OMIM; 7 more
- SUFU (SUFU negative regulator of hedgehog signaling): EXP from CTD; IAGP from ClinVar; IAGP from OMIM; 2 more
- TNRC6A (trinucleotide repeat containing adaptor 6A): IAGP from ClinVar PMID:25741868

Identifier: DOID:4586
Parent terms: is a meningioma; is a Hereditary Neoplastic Syndromes
Child terms with annotated genes: Somatic Meningioma (2)
